ZNF534 (zinc finger protein 534)
Homo sapiens, ChEA3 tissue library, fibroblast

Content: genes co-expressed with the factor in samples of this tissue

Co-expressed genes (300):
ZNF92P1Y, RP3-378P9.1, AC005077.5, AC138517.5, CTC-559E9.2, TCEA1P1, OR56A7P, RP11-347C12.9, RP5-875H3.2, SMARCE1P6, MSANTD2P1, AC021021.1, MED28P8, TLR8, RP4-597J3.1, MAGEA9B, RP11-252I13.1, CA4, RP11-565P22.6, CTD-2037K23.1, RP11-460I13.6, RP11-579D7.8, GK2, RP11-18B16.1, ZFP92,
AC008746.5, RP11-797J4.1, SPMIP10, SOCS5P5, RP11-33E24.3, KCNE2, HMGN2P11, RP11-214O14.1, CFL1P5, CYP4F30P, FAM90A2P, AC007390.4, FCF1P5, POFUT3, FYB1, TMEM170B, ZNF625-ZNF20, MICD, MYO1A, RP1-292L20.2, BTN1A1, FGF7P1, AC098828.3, PGBP, TRIML1,
TUBA3GP, RP11-205M3.1, RP11-428J1.2, CLEC19A, IGLV5-48, DDX3P1, RP11-820K3.4, SAXO1, GCSHP1, RP11-368M16.10, OVCH1, RP11-568K15.2, ACTR3BP2, TGM7, RBMXP1, CENPUP1, OR1X5P, NLRP13, NXNP1, IGLV5-45, INTS4P2, FNDC3CP, SALL4P2, FOXD4L4, CT45A2,
PPIAL4F, TUBA3D, RP11-402L5.2, CTD-2557P19.4, AP001425.14, USP17L18, EPB42, RP11-646J21.7, RP3-492P14.2, RP13-977E11.1, PRSS58, OR4A46P, OR11H4, CTD-2343P13.1, TARS2P1, OR52E6, CSHL1, OR4C9P, RP11-638L3.2, BECN1P2, CCDC166, OR10T2, ANKRD26P2, C7orf33, UGT2B25P,
CH507-236L23.4, AC092646.1, EIF2AP4, RP11-61D1.3, ANHX, RP11-983G14.5, RP11-266I3.9, GS1-124K5.10, OR6B2, RP11-589F4.2, RP4-555N2.4, IFNWP18, OR6C74, ZNF285CP, OR5L2, RP11-775A1.2, VN1R9P, RP11-810K23.10, TRIM43CP, OR4V1P, OR4C14P, CTD-2564P9.3, AC098826.5, IGKV1-37, OR4A18P,
IGHV3-57, IGHEP1, EIF4BP4, AC062016.3, AC016907.2, OR13C8, RP11-314A15.2, FAM90A6P, RP11-402P6.15, AC079776.6, LCN6, AC006022.4, RP1-272E8.2, MTCYBP20, DUX4L35, SSU72L2, CBLN4, OSBPL9P4, RP11-90K18.1, CRYAA, RP11-127H13.1, VN1R5, OR7E8P, AGGF1P4, RP11-983G14.2,
RNASE9, TSPY10, GOLGA6B, CYP11B2, KRTAP12-2, IGHV3-42, SLITRK2, AC012075.1, GLYATL3, RP11-813N20.2, DUX4L20, DUX4L22, DUX4L23, DUX4L24, VN1R96P, CLDN25, FAM90A14, MAGEA7P, RP3-340B19.5, AC016908.1, MTND2P11, IL22RA2, TNP2, OR4D11, IGHV1OR15-3,
CEACAM18, FAM90A5, TRIM49D2, GHC-602D8.2, RP11-91K8.4, KRTAP4-6, RP11-60C6.3, RAC1P8, GTF2IP3, GSTA7P, MGAT2P2, SPATA31D2P, OR4G1P, WBP1LP1, RP11-554D14.1, RP11-59E19.3, RP11-500M10.1, KRTAP10-5, OR4A43P, GOLGA8CP, AC072052.7, HM190170.1, MROH2A, DUX4L25, GUCA2B,
DSCR4, THAP12P5, OR7E25P, LRIT2, STATH, OR2M5, RP11-215D10.1, KLF1, RPL7P39, RP11-81M19.1, OR5M8, TACC1P1, RP11-1J11.1, ZAN, OR4K1, OR9A1P, AGGF1P5, MAB21L4, CCDC187, SLC38A8, AC007115.3, MTND4P34, NKX6-3, MAGEB16, NIPA2P1,
CTC-344H19.6, RP11-68L18.2, OR1G1, ZNF209P, MS4A8, RP11-321E2.8, RP11-659P15.2, FAM90A24, RP11-399D15.1, RP11-382F24.1, REXO1L12P, C1orf226, SPPL2C, RP11-536C10.20, CLDN17, UGT2A3, TRIM53BP, RP11-120I21.3, RP11-126O22.4, UNC93B6, EXOGP1, NMNAT1P2, RP11-342M3.2, UBTFL5, RP13-266I11.1,
SYDE2, SCGB1D1, FGF3, EFCAB8, OR4D7P, OR9L1P, AC103564.6, OR2M4, ATP5MFP3, CICP18, ZDHHC20P4, AC079355.1, RP11-1360M22.2, RP11-810K23.6, BSNDP4, SIGLEC28P, RFX2, SLC22A24, FAM90A27P, TSPY3, ANKRD20A3P, OR2Y1, AC073135.8, CICP6, TRPC7,
OR52M2P, RP11-404F10.6, CCDC63, RP11-294C11.1, MYO5BP2, AC069513.1, UGT2B26P, MAGEA11, FAM90A1, PTCD2P2, KRABD5P1, POM121L8P, GGT3P, CTD-2017C7.3, DUX4L16, PVALEF, PPP1R26P4, MRGPRX4, NEXMIF, TCP10L3, PHB1P17, SLC9B1P2, CST9L, APOBEC1, CCNB2P1
